Organism: Escherichia coli K-12
Source: Gene Ontology annotations
Aspect: biological process
Evidence codes: IEA electronic annotation

Genes annotated directly (1):
- bluF (blue light- and temperature-regulated antirepressor BluF): involved in, IEA

GO term: blue light signaling pathway
The series of molecular signals initiated upon sensing of blue light by photoreceptor molecule, at a wavelength between 400nm and 470nm.
Identifier: GO:0009785
Synonyms: blue light signalling pathway
Parent terms: is a intracellular receptor signaling pathway; is a cellular response to blue light
